Disease: dihydropyrimidine dehydrogenase deficiency
Species: Saccharomyces cerevisiae S288C
Database: Alliance of Genome Resources disease annotations
Description: A purine-pyrimidine metabolic disorder that is an autosomal recessive metabolic disorder in which there is absent or significantly decreased activity of dihydropyrimidine dehydrogenase, an enzyme involved in the metabolism of uracil and thymine.
Identifier: DOID:14218
Synonyms: dihydropyrimidine dehydrogenase deficiencies; dihydropyrimidinuria; Dihydropyrimidinurias; dihydrouracil dehydrogenase deficiency; DPD Deficiencies; DPD Deficiency
Parent terms: is a purine-pyrimidine metabolic disorder
Evidence codes: IEA electronic annotation

Associated genes (1):
- GLT1 (glutamate synthase (NADH)): implicated via orthology, IEA based on DPYD (Hsa)
